Organism: Homo sapiens
Source: miEAA, NPInter mature

microRNAs (7):
- hsa-miR-136-3p
- hsa-miR-149-3p
- hsa-miR-155-3p
- hsa-miR-3121-3p
- hsa-miR-520d-3p
- hsa-miR-524-3p
- hsa-miR-670-5p

microRNA set: MAP3K10
